rest
Homo sapiens, Harmonizome dataset GeneRIF Biological Term Annotations

Catalysis of a site-specific breakage and reunion reaction that generates two hairpin telomeres from a replicated telomere substrate. Occurs via a two-step transesterification with a protein-DNA intermediate similar to that used by topoisomerases and site-specific recombinases. (Gene Ontology, GO_0043336)

Set type: biological term
Association: gene-biological term associations from literature-supported statements describing functions of genes
Measurement: association by literature curation

Genes (113):
- MED26 (mediator complex subunit 26)
- CD68 (CD68 molecule)
- IFT57 (intraflagellar transport 57)
- IL6 (interleukin 6)
- VCAM1 (vascular cell adhesion molecule 1)
- PPARG (peroxisome proliferator activated receptor gamma)
- CFTR (CF transmembrane conductance regulator)
- IL18 (interleukin 18)
- U2AF2 (U2 small nuclear RNA auxiliary factor 2)
- HSPA1A (heat shock protein family A (Hsp70) member 1A)
- KCNJ11 (potassium inwardly rectifying channel subfamily J member 11)
- MIR106B (microRNA 106b)
- SMARCA4 (SWI/SNF related BAF chromatin remodeling complex subunit ATPase 4)
- FGA (fibrinogen alpha chain)
- PDYN (prodynorphin)
- MED19 (mediator complex subunit 19)
- MIR124-1 (microRNA 124-1)
- CREB1 (cAMP responsive element binding protein 1)
- KCNH2 (potassium voltage-gated channel subfamily H member 2)
- SOST (sclerostin)
- IFNG (interferon gamma)
- HSPA1B (heat shock protein family A (Hsp70) member 1B)
- KIT (KIT proto-oncogene, receptor tyrosine kinase)
- TLR4 (toll like receptor 4)
- NOS3 (nitric oxide synthase 3)
- COMT (catechol-O-methyltransferase)
- LEPQTL1 (Leptin, serum levels of)
- GBP1 (guanylate binding protein 1)
- L1CAM (L1 cell adhesion molecule)
- USP37 (ubiquitin specific peptidase 37)
- HTT (huntingtin)
- GRIA2 (glutamate ionotropic receptor AMPA type subunit 2)
- EDN1 (endothelin 1)
- H2AZ1 (H2A.Z variant histone 1)
- BAX (BCL2 associated X, apoptosis regulator)
- IGF1 (insulin like growth factor 1)
- APOE (apolipoprotein E)
- CDYL (chromodomain Y like)
- SIAH1 (siah E3 ubiquitin protein ligase 1)
- BDNF (brain derived neurotrophic factor)
- SP1 (Sp1 transcription factor)
- PRICKLE1 (prickle planar cell polarity protein 1)
- TAC1 (tachykinin precursor 1)
- CYBA (cytochrome b-245 alpha chain)
- S100B (S100 calcium binding protein B)
- DRD1 (dopamine receptor D1)
- CYP21A2 (cytochrome P450 family 21 subfamily A member 2)
- TNF (tumor necrosis factor)
- MIR9-2 (microRNA 9-2)
- SYN1 (synapsin I)
- RCOR1 (REST corepressor 1)
- PAX4 (paired box 4)
- BTRC (beta-transducin repeat containing E3 ubiquitin protein ligase)
- NEWENTRY
- EHMT2 (euchromatic histone lysine methyltransferase 2)
- CDKN1A (cyclin dependent kinase inhibitor 1A)
- LIN28A (lin-28 RNA binding posttranscriptional regulator A)
- EGFR (epidermal growth factor receptor)
- CYB561 (cytochrome b561)
- TNNT2 (troponin T2, cardiac type)
- CUL1 (cullin 1)
- KCNE2 (potassium voltage-gated channel subfamily E regulatory subunit 2)
- MTOR (mechanistic target of rapamycin kinase)
- NOS1 (nitric oxide synthase 1)
- RYR1 (ryanodine receptor 1)
- GNAS (GNAS complex locus)
- IL6ST (interleukin 6 cytokine family signal transducer)
- USP15 (ubiquitin specific peptidase 15)
- CTF1 (cardiotrophin 1)
- MECP2 (methyl-CpG binding protein 2)
- PHF21A (PHD finger protein 21A)
- AGTR1 (angiotensin II receptor type 1)
- MAD2L1 (mitotic arrest deficient 2 like 1)
- REST (RE1 silencing transcription factor)
- SLC8A1 (solute carrier family 8 member A1)
- IL6R (interleukin 6 receptor)
- KCNQ1 (potassium voltage-gated channel subfamily Q member 1)
- PDHA1 (pyruvate dehydrogenase E1 subunit alpha 1)
- CDKN1B (cyclin dependent kinase inhibitor 1B)
- ADORA2A (adenosine A2a receptor)
- SYP (synaptophysin)
- CYP19A1 (cytochrome P450 family 19 subfamily A member 1)
- SRRM4 (serine/arginine repetitive matrix 4)
- PRLHR (prolactin releasing hormone receptor)
- DKK1 (dickkopf Wnt signaling pathway inhibitor 1)
- NOS2 (nitric oxide synthase 2)
- NDUFS4 (NADH:ubiquinone oxidoreductase subunit S4)
- SCN5A (sodium voltage-gated channel alpha subunit 5)
- MC2R (melanocortin 2 receptor)
- NFKB1 (nuclear factor kappa B subunit 1)
- TUBB3 (tubulin beta 3 class III)
- PTGS1 (prostaglandin-endoperoxide synthase 1)
- PDP1 (pyruvate dehydrogenase phosphatase catalytic subunit 1)
- KCNE1 (potassium voltage-gated channel subfamily E regulatory subunit 1)
- PTGS2 (prostaglandin-endoperoxide synthase 2)
- DYRK1A (dual specificity tyrosine phosphorylation regulated kinase 1A)
- ADRB2 (adrenoceptor beta 2)
- MAPK3 (mitogen-activated protein kinase 3)
- HTR2A (5-hydroxytryptamine receptor 2A)
- EGF (epidermal growth factor)
- ADRB1 (adrenoceptor beta 1)
- ADRA2C (adrenoceptor alpha 2C)
- SOD1 (superoxide dismutase 1)
- HNRNPH1 (heterogeneous nuclear ribonucleoprotein H1)
- SKP1 (S-phase kinase associated protein 1)
- CD40LG (CD40 ligand)
- USP7 (ubiquitin specific peptidase 7)
- FNDC5 (fibronectin type III domain containing 5)
- HTR1D (5-hydroxytryptamine receptor 1D)
- GJB2 (gap junction protein beta 2)
- HES1 (hes family bHLH transcription factor 1)
- ALB (albumin)
- MAPK11 (mitogen-activated protein kinase 11)
